Transcription factor: TGIF2 (TGFB induced factor homeobox 2)
Species: Homo sapiens
Database: ChEA3, ARCHS4 co-expression library
Content: the 300 genes whose expression follows the factor's most closely across public RNA-seq samples

Co-expressed genes (300):
SINHCAF, HNRNPA1, NR6A1, PAICS, NPM1, NASP, L1TD1, HELLS, CRIPTO, LDHB, TRIM71, AASS, XRCC5, EEF1A1, ZFP42, IGF2BP1, USP44, HSP90AB1, PHC1, SALL4, MSH2, G3BP1, ILF2, MCM3, TERF1,
LSM12, APEX1, SUPT16H, HSPD1, VRTN, LIN28A, ZIC2, DNMT3B, SALL2, RPL3, RCC2, RAN, HMGB1, CBX2, MSH6, SEPHS1, GINS1, RPLP0, NONO, BEND3, SLC7A3, SMARCC1, MAD2L1, WDHD1, SLC16A1,
RPS3, SRSF10, THRAP3, SET, KPNA2, EIF2S3, BIRC5, POLR3G, TIMELESS, BUB1B, IDH1, MCM7, TMPO, NANOG, TRIM59, IMPDH2, TEAD2, CNMD, HNRNPC, BNIP3P17, DNA2, TMEM97, AHCY, HMGB3, AGO1,
GINS2, NAP1L1, PARP1, XRCC6, JARID2, CDCA7L, HNRNPA2B1, HNRNPF, IGF2BP3, BUB1, SRSF3, AK4, SSB, CBX5, ZSCAN10, EIF3E, H2AZ1, TP53, ZNF121, ANP32E, SF3A3, RPL15, RPL29, TIMCC, PSMB5,
PSIP1, DNMT3A, ABHD12B, UNG, MAPRE3, HHLA1, VRK1, BLM, SERBP1, BCAT1, ATIC, EIF3M, TOM1L2, DPPA4, PHGDH, SNX5, LRRN1, C13orf42, RPL5, CSE1L, SEMA6A, CDC25A, ARID3B, CCNB2, TPI1,
NUP107, KIF15, DCP2, CYP2S1, NOLC1, TCF7L1, CNOT9, APELA, RRP1B, AURKB, RBPMS2, CDCA5, PRDM14, NDFIP1, CCT8, GGCT, ILF3, CKS2, DHX15, FZD7, PSAT1, EIF3L, FDFT1, IPO5, DCAF13,
GLDC, CPSF3, ZNF286A, DTL, POLR2D, SKA3, NUSAP1, LIN28B, ENO1, EEF1G, RPS6, PIMREG, MFAP2, SPAG5, BARD1, CLDN6, NOB1, JADE1, CAST, CDC123, TUBB, ARHGEF12, SNRNP40, BAG4, SRSF6,
GDI2, NPTN, SAE1, USP22, CHEK1, KNOP1, KIF23, GDI1, CCNB1, PPAT, EIF4E, KCNMA1, MORF4L1, EPHA1, ADSL, MIS18A, FANCI, CDCA8, PLK1, CHAF1A, MTF2, PPIL1, RTN4, ADH5, NAE1,
CDC7, SKIL, TSR1, RFC3, RSL1D1, HAUS1, STXBP1, HMGB2, CALM1, MCM4, HNRNPD, DEPDC1B, CDCA7, VSIG10, PARPBP, MCM5, CDC25C, CAPN2, CECR2, ZNF738, TTK, VASH2, PRMT5, HAUS6, ADAMTS19,
GPC4, ORC1, CASP2, IDS, MCM10, ZIC5, SUMO2, MAK16, ELOVL6, CENPU, TUBA1B, PTMA, OPTN, ADNP2, SERINC1, ENAH, FUBP1, ZNF93, ABRACL, RMI2, MICAL2, MCM6, CTPS1, MGME1, SYNCRIP,
CDCA2, RAD54B, DLGAP5, MAPK1IP1L, SNRPF, THRA, CCNB1IP1, PSMA3, SFPQ, NUCLEOLIN, TTF2, PRDX3, PINK1, ACAT2, CCT2, NFIC, RUSC2, ABLIM3, RPS5, CCT4, NCAPG, PRIM1, WDR12, NUP37, NAA15,
PRPF40A, DHX9, CDC6, TPX2, HNRNPA0, PSMD11, LAPTM4B, TICRR, PDE4DIP, PFAS, PRMT1, CKS1B, CCT5, KIF4A, DBF4, ETV4, NOL11, OIP5, RUVBL1, SLC25A5, WDR75, NDC1, ZCCHC3, SETD7, CD151
